core promoter sequence-specific DNA binding
Sus scrofa, Gene Ontology annotations

Binding to a sequence of DNA that is part of a core promoter region. The core promoter is composed of the transcription start site and binding sites for the RNA polymerase and the basal transcription machinery. The transcribed region might be described as a gene, cistron, or operon.

Identifier: GO:0001046
Parent terms: is a transcription cis-regulatory region binding
Child terms with annotated genes: RNA polymerase II core promoter sequence-specific DNA binding (10); RNA polymerase I core promoter sequence-specific DNA binding (7)
Aspect: molecular function
Evidence codes: IBA biological aspect of ancestor; IEA electronic annotation

Genes annotated directly (2):
- SNAPC3 (small nuclear RNA activating complex polypeptide 3): contributes to, IBA
- TAF4 (TATA-box binding protein associated factor 4): contributes to, IEA

Genes annotated directly: enables, IEA (9):
- NR3C1 (nuclear receptor subfamily 3 group C member 1)
- MYC (MYC proto-oncogene, bHLH transcription factor)
- KCNIP3 (potassium voltage-gated channel interacting protein 3)
- NPM1 (nucleophosmin 1)
- THAP11 (THAP domain containing 11)
- ZNF143 (zinc finger protein 143)
- ZBTB17 (zinc finger and BTB domain containing 17)
- POLR2A (RNA polymerase II subunit A)
- MMP12 (matrix metallopeptidase 12)

Further genes annotated to more specific terms (17):
SMARCA4 A0A286ZYL9 RRN3 TAF1B POU2F1 F1STP6 TAF1C GBX2 GTF2B SMARCB1 H2AZ1 RELA GTF2A1L STAT1 GTF2A1 SLC2A12 RFX7
